Organism: Homo sapiens
Source: Enrichr library GWAS Catalog 2025
Set type: genes mapped to variants associated with a trait
Resource: https://www.ebi.ac.uk/gwas

Genes (9):
FTO, CDKAL1, GIPR, SEC16B, ZNF169, CCK, MC4R, BDNF, KLF9

Gene set: BODY MASS INDEX (SNP X SNP INTERACTION)
